Vaccinia virus Dairen I: curated Gene Ontology annotations
Source: UniProt-GOA
Evidence codes: ISS sequence or structural similarity

extracellular region (cellular component, GO:0005576)
- OPG204 (Soluble interferon alpha/beta receptor OPG204): located in, ISS

host cell cytoplasm (cellular component, GO:0030430)
- OPG175 (Cu-Zn superoxide dismutase-like protein OPG175): located in, ISS
- OPG067 (Protein OPG067): located in, ISS

host cell nucleus (cellular component, GO:0042025)
- OPG067: located in, ISS
